# caudal motor nucleus

Organism: Danio rerio
Source: Alliance of Genome Resources curated wild-type expression
Aspect: zebrafish anatomy

Abducens motor nucleus which is located at the level of the intermediate reticular formation.

Genes expressed here (2):
- pcdh17 (protocadherin 17): (Adult, RNA in situ) PMID:25612302
- pcdh19 (protocadherin 19): (Adult, RNA in situ) PMID:25612302

Identifier: ZFA:0000629
Synonyms: nucleus nervi abducentis, pars caudalis; nVIc
Parent terms: is a abducens motor nucleus
